Gene set: cask
Species: Homo sapiens
Database: Harmonizome dataset GeneRIF Biological Term Annotations
Description: calcium/calmodulin-dependent serine protein kinase (MAGUK family). This gene encodes a calcium/calmodulin-dependent serine protein kinase. The encoded protein is a MAGUK (membrane-associated guanylate kinase) protein family member. These proteins are scaffold proteins and the encoded protein is located at synapses in the brain. Mutations in this gene are associated with FG syndrome 4, mental retardation and microcephaly with pontine and cerebellar hypoplasia, and a form of X-linked mental retardation. Multiple transcript variants encoding different isoforms have been found for this gene.[provided by RefSeq, Mar 2010] (NCBI Entrez Gene Database, 8573)
Set type: biological term
Association: gene-biological term associations from literature-supported statements describing functions of genes
Measurement: association by literature curation

Genes (11):
DLG1, ID1, CASK, NF1, CASKIN1, SDC2, GJA1, FRMD7, ATP2B4, SLC26A5, APBA1
